Organism: Homo sapiens
Source: Enrichr library BioPlex 2017
Set type: proteins that physically interact with the named protein or belong to its complex
Resource: http://bioplex.hms.harvard.edu/

Genes (11):
C3AR1 LRRC8B NPY2R RANBP6 SCGB2A2 SLC1A1 SLC39A12 SLC39A9 SLC9D1 VIPR1 VSIG1

Gene set: SLC25A17
